# postpartum depression

Organism: Rattus norvegicus
Source: Alliance of Genome Resources disease annotations
Evidence codes: IEA electronic annotation; IEP expression pattern

An endogenous depression that involves intense, sustained and sometimes disabling depression experienced by women after giving birth.

Associated genes (3):
- Il10 (interleukin 10): marker, IEP PMID:17033197
- Tph1 (tryptophan hydroxylase 1): implicated via orthology, IEA based on TPH1 (Hsa)
- Gabrd (gamma-aminobutyric acid type A receptor subunit delta): implicated via orthology, IEA based on Gabrd (Mmu)

Identifier: DOID:9478
Synonyms: maternity blues; post natal depression; postnatal depression; post partum depression
Parent terms: is a melancholic depression; is a Puerperal Disorders
